Phenotype: abnormal dynamic protein localization pattern
Species: Schizosaccharomyces pombe
Database: PomBase single-locus phenotype annotations
Description: A cell phenotype in which a protein that is normally dynamically localized to a specific place in the cell shows an abnormal temporal pattern of localization. For example, a protein may move to or from the location more or less frequently than normal.
Identifier: FYPO:0006606
Synonyms: abnormal dynamic pattern of protein localization; abnormal dynamic protein localisation pattern; abnormal protein exchange; abnormal protein turnover
Parent terms: is a abnormal protein localization
Child terms with annotated genes: decreased rate of protein exchange in actomyosin contractile ring (1); decreased protein exchange at pericentric heterochromatin (2); increased protein exchange at pericentric heterochromatin (3); decreased protein exchange at subtelomeric heterochromatin (1); abnormal intermittent protein localization to Cdr2 medial cortical node complex (2); increased rate of protein exchange in actomyosin contractile ring (1); abnormal dynamic protein localization to cell tip (2); abnormal histone exchange (11)

Genes whose perturbation gives this phenotype (4):
- alp7 (kinetochore-associated protein Alp7): mia1delta151-300 (partial_amino_acid_deletion, Not assayed or wild type, microscopy) PMID:19879140
- imp1 (importin alpha family nuclear import signal receptor adaptor Imp1): imp1delta (deletion, microscopy) PMID:39473973
- ump1 (proteasome maturation factor Ump1): ump1-ts (partial_amino_acid_deletion, Not assayed or wild type, microscopy) PMID:39473973
- wsc1 (transmembrane receptor Wsc1): wsc1deltaSTR (partial_amino_acid_deletion, Not assayed or wild type, microscopy) PMID:34666001; wsc1deltaWSC (partial_amino_acid_deletion, Not assayed or wild type, microscopy) PMID:34666001

Further genes annotated to more specific terms (19):
dcr1 set2 leo1 snf59 snf5 mrc1 alp13 myp2 cid14 swi6 myo1 pob3 cdr2 pom1 mcm2 clr4 rga6 myo2 clr3
